Gene list: facial nucleus
Species: Homo sapiens
Database: Harmonizome dataset Allen Brain Atlas Prenatal Human Brain Tissue Gene Expression Profiles
Description: the group of motor neurons residing in the pons that innervate the muscles of facial expression (Uber Anatomy Ontology, UBERON_0000127)
Set type: tissue
Association: gene-tissue associations by differential expression of gene across tissues
Measurement: gene expression by microarray

High expression (1636):
MFSD11, GGPS1, ARMCX3, RNASEL, MAP2K5, PPIAP31, PTGES, FAM174A, C9, TRPA1, PIRT, ITK, NCOA7, LOC728327, RNF14, TIMM17A, GLRX2, FBXO7, ITGB1BP1, PAPPA, TBX2, RABGGTB, LOC126170, DIPK1A, MOSPD2,
PSMD12, TLN2, MIR4435-2HG, SLC25A33, MAP1LC3B, C1D, STAT3, PDHX, PPP1R2B, KIF21A, DYNLT3, ANO5, ARL8B, HPRT1, STBD1, TARS3, MFSD6, COPS5, ELOVL4, UCHL5, NDUFA9, PROC, PPIA, MRPL45P2, DPY30,
C1DP3, ELAVL2, TUBA4A, MAP2K4, PRUNE2, CLTA, GABARAPL1, SMIM14, HTATIP2, ME1, BEND6, ACSL4, SPOCK3, SNX6, DNM1L, LOC729739, SDHCP2, COQ10B, PCMT1, MTPAP, MALSU1, DPP8, UBFD1, ANKRD29, FAM177A1,
TBCA, ACAT2, TEX15, PRPH, RTN4, PRKAG2, LRP5L, PEX7, MAP1LC3BP1, PSMD7, YARS2, UBE2W, RFK, SERPINE2, CUL2, DSTN, TMEM14A, ACTR10, IMPA1, IARS1, RAB4A, EIF3J, NIPSNAP3A, LDHA, BATF3,
PPP3CB, SLC9D1, HPS3, SLC35G2, SH3GLB1, CAB39, KPTN, LOC131055, ATP6V1D, GTPBP8, ATP6V1H, NAP1L5, DKK1, VCPKMT, MPPE1, SEMA3D, PSMC2, NDUFAB1, BLOC1S2, AQP11, PLEKHB2, MX1, ZSWIM7, SLC16A3, DHRS7,
AKAP12, PRKAR1A, VAMP1, PCYOX1, ULBP2, AHNAK2, CNIH1, FBXW2, LOC643997, SUGT1, SUCLG1, KCMF1, NDUFV2, ACAA1, SDHB, ANAPC13, SOD1, ARHGDIG, ENDOD1, AIDA, KIAA1191, LANCL1, DDHD1, GLYATL2, NDFIP1,
AVIL, NEIL2, CLDN1, PTPN20, ZPLD1, TCEAL7, GNPAT, OAZ1, NQO2, AUH, C10orf88, TAC3, SBDS, ATP5MC3, CLTC, NDUFB5, HSPB8, TMEFF2, CDKN2B, UQCRFS1, SLC35B3, PCDH7, RALA, ZNG1A, RAB6A,
SNX9, DNAJA2, PANK3, ATP11C, CCNG1, TMEM50B, FAM219B, VPS35, SDHC, PPM1N, NABP1, PPIAL4G, SLC2A3, NUDT15, SHOX2, CNST, BRAP, GLRX3, CDC42BPA, CFL2, BMPER, CYB5R1, ASB6, DPH3, SCN7A,
LOC402644, TECTA, NAPG, RAB6C, OSBPL9, RBMS3, WDR41, ABCB10, ATP5PD, CCDC178, CKMT1B, CARD19, PEDS1, ATP5MG, SBDSP1, SUCLA2, USP14, ANXA2P1, S100A10, CYTOR, SLC25A12, MINDY3, CC2D2B, TSC22D3, LGALS2,
TFB1M, TBC1D9, PRDX5, COPS8, SCML1, ISOC1, GSAP, PWAR5, VPS13A, GABARAPL2, FCRLB, NKIRAS1, LOC285074, SAR1B, DLD, PYGB, MTHFD2, ATR, LAYN, NANS, MTMR6, TNFSF4, OXR1, ISL1, FBXL4,
ANXA6, TRIM37, TSLIG3A, JAK1, TNNI3K, TTC39A, AGL, HMBOX1, ASB1, PIP4P2, CAAP1, SPHAR, PLA2G3, PAQR8, ZFAND2A, CAMK2G, SNRPN, HABP4, CORO2A, TNFSF9, FAM216A, ACSS2, VPS36, TXN, GTF2A2,
HACD1, MOAP1, HSP90AA1, DCK, SRPX, RAB6B, GRPEL1, NYAP2, SCN4B, FGF7P6, TMEM70, SEMA4F, SNX10, REEP5, MMP21, PSMD6, CNOT11, WDR11, CPEB1, ZFAND1, PIGY, RAB11A, TMEM242, OPA1, NAA20,
ELOC, GDAP1, ARFGEF1, OXNAD1, CADPS, ARF4, NDUFB6, ACLY, INPP5F, RAP1GDS1, SCPEP1, JCHAIN, FBXO22, ACSL3, LSS, MAP2K1, TRADD, RARRES1, SNCG, RAB2A, SRD5A1, MRO, TUBA4B, STARD4, OAT,
RET, MKX, FKBP3, SEC23A, SNRNP25, NIPSNAP3B, EXTL2, DDHD2, PLPP1, PIN1, C5orf22, RAB11FIP5, SLC35F4, RWDD2A, STARD3NL, UBE3D, VKORC1L1, RGS7BP, ARL1, SUGT1P1, SLC25A25, SHOC2, CREM, TM2D1, TMEM14B,
CPT1A, ECEL1, ATP5PO, IZUMO2, TMEM255A, SEMA3A, EIF1AY, RGS13, RAB18, ABI1, GABARAPL3, EBPL, SMYD2, SNX14, TSFM, SLC44A3, NAP1L2, PPP2R2A, AVEN, SH3BGRL2, ANXA2P3, MROH5, CAPZA2, RGS2, IL15,
TPR, PALM3, RIOK1, CDC37L1, NDUFA12, THEMIS2, NEFH, IFI16, FGF1, OSTF1, UBE2D2, HYAL3, PALM2AKAP2, PMP22, TRPV2, TAF5, UBE2F, GYG1, RAMP3, SNX27, FBXO45, EDNRA, STAMBPL1, ZNG1E, CHRNA3,
DYSF, TNFRSF21, FSTL5, PCBP3, TRPV1, HMGCS1, CMPK1, CKMT1A, PCP4L1, SUSD5, NIPAL3, GNAL, ITFG1, GLT1D1, GFRA1, PGM3, SELENOF, GSTO1, CHPT1, ALDOC, NGLY1, LGALS1, PGK1, ALG14, NAMPT,
ANKRD13C, BORCS5, CAPRIN2, MAGEE1, COL17A1, RAMAC, NDUFAF4, NXPH2, LINC00839, CHRM2, MEI1, MCAM, APIP, DNAJB9, CDC50A, SPCS3, CNTNAP1, TIMM21, LYPLAL1, APMAP, TIMM23, SPACA7, SIKE1, CROT, CAGE1,
CCNDBP1, RAB27B, ZBTB8OSP1, UBLCP1, ZNG1F, SPATA45, LACC1, PPP1R7, GDF6, SERINC3, HRH1, PHLDA2, HERC4, CMYA5, MAPK9, APTX, AGTPBP1, SMYD3, PRSS1, TMEM233, NDUFS1, ESYT1, HSPA12A, HSD17B4, GET1,
BANK1, EEF1E1, CCPG1, CRBN, CTXN3, TRIM7, MAPK6, PRKCQ, LOC401176, ASB13, ZNF541, CAPN2, SLC10A4, RRAGC, IL1RAP, DMAC1, SEC11C, PTGER1, TMEM54, PTGER4, TRNT1, DENND5A, NMRK1, GFM1, RPF2,
PAH, RIOK3, SUSD2, NARS1, LOC342541, OSTM1, NPTN, TMEM230, SLC60A1, TM2D2, HYCC2, VPS26A, NDEL1, SMG1P5, SLC66A1LP, LOC100130691, LPCAT2, PKP3, RHOBTB2, EPDR1, MAIP1, NME1, PSMC6, SGTB, LIMS3,
LYPLA1, PLPP4, LCP2, TRAM2-AS1, RUNDC3B, LITATS1, NEFM, KCNB1, HIBADH, ANXA2, TIMM22, MRPL34, SCN3A, PLCD4, DCPH1, HMGCLL1, CAMTA1, UTS2, PHOX2B, BLVRA, TMX4, ALCAM, CYRIB, VPS13C, FH,
PTH1R, PRAP1, SULT4A1, TRAPPC6B, NXPE3, LOXL1, C18orf32, ACADM, TMEM26, ETF1, AGPS, TBC1D7, ENTREP3, GCLM, FAR1, LONRF3, SLC6A15, SYAP1, LOC389834, TM7SF3, HSPD1, ETFA, ESYT3, PTGES3, SCN9A,
VAT1L, DNAJC22, UBE2A, METAP2, SLC25A52, AKR1B1, FLOT1, ITGB1, SNTG1, CCDC68, NDUFB3, MDH1, HDHD2, SLC36A4, MSH3, SEC23IP, SLC35F3, RGS4, RNF128, SPAG1, LINC00467, DNAJC21, CALCB, CMAS, RBAKDN,
IL6ST, TM9SF2, PREPL, FLVCR1-DT, MRPS33, UTS2B, SLC25A51P1, STRAP, SACS, MAP1A, MRPL18, LGALS8, SYT15, PGAP4, EMC3, SLC5A7, HSPA4L, AK3, YIPF6, SPRY4, PDE6D, HS2ST1, ARMC10, RESP18, TMEM126B,
ADK, TXNDC9, MORF4L1, CHODL, PDHB, SELENOT, GRP, KCNK13, MORF4, PIN1P1, ANXA5, SNX24, PPP1R1C, SERAC1, FKBP9, SERPINB9, SLC30A5, NGFR, DLEU7, ISCA1, FXYD7, RCAN2, DCUN1D2, TAF9B, OXCT1,
LOC729313, BICDL2, CYLD, STK39, PPM1A, MRPL15, PRSS3P2, STEAP3, PXK, ZNF808, AAGAB, PAPSS1, CYP24A1, UBE2B, EPS15, PPFIA4, HACD3, PYROXD1, PERP, TBCB, ACTR8, FBXO9, PPP2R2B, LOC100130746, SUMO3,
TRPM4, RSRC1, NDUFS3, RHOXF2B, EML2, ATF3, ACSL6, PEX2, PLCB1, SMG1P2, PITPNB, MICU3, GRHPR, AKIRIN1, TRIM58, COX4I1, GPBP1L1, ATP5PDP3, ANKS1A, TAX1BP1, DOK6, ATP5IF1, INSIG1, SPESP1, TMEM41B,
GCAT, ASL, C9orf72, PKDREJ, ZFYVE28, BFSP2, CTXN2, PRSS3, LIMK1, COX11, THY1, MTX2, BHMT2, HPF1, CAMSAP2, SCN2B, FRRS1L, BOLL, P2RX6, NCOA4, A4GALT, GGNBP2, PRL, GJA3, REXO2,
HTR3A, FBXO27, TRPC2, CYB5D2, LURAP1L, ARLN, LRRC8B, PDK3, B4GALT6, ATP6AP2, NPHS1, SMAD1, CRELD1, ATAD1, ME2, NDUFAF1, GTF2H2B, LUZP1, PFKP, GRB10, TMEM126A, FAIM, C1QTNF12, CDC27, PXDNL,
MMUT, SIAE, PFN2, LINC02875, PSMA4, HSD17B2, FAM3C, SNX16, STX11, RABIF, ALDH2, C1orf74, SKP1, USP45, KCNIP4, PSMA5, DBX2, ANKRD46, SDSL, TMEM14C, VDAC1P1, SNX25, GOLM1, PSMC1P4, PIK3CB,
PAQR9, NUTF2, PSMD5, CYB5B, DNAJB4, PTCD2, ATP5F1C, ATL1, DST, UHMK1, PDCD5, CDKN1A, LARP6, EMC7, ACAT1, RSU1, PTGER2, OLFM2, HLA-DRB5, IFT20, SMAD9, DNAAF1, VDAC3, ADAM19, TRPM2,
RNF13, SBSPON, NARS2, GPAT3, CDC23, RMDN2, TMEM167A, TMEM102, IGIP, BPGM, FCMR, MXRA7, GRIN2A, TRIM2, KCTD20, CTCFL, SKAP2, MIGA2, PRKCI, CEP170P1, S100A7, HERC1, LRCOL1, DYNC1LI1, OR2W3,
ATP2A2, LOC494141, OCIAD1, FITM2, TIPRL, BEX5, PJA2, MRFAP1, CTHRC1, SAMD11, GLO1, TMED5, RAB5IF, NDUFAF6, SOCS3, PPP2CA, GBE1, ACYP2, NLRP3, TNNC2, NBL1, YIPF1, BEAN1, MED10, COX7A2L,
PPP1R36, MMP7, ALKBH6, MTUS1, BDKRB2, SLC38A4, ATP2B3, UBE2E1, CABP7, SSC4D, GPHRB, DCUN1D5, PRR16, SARAF, ABHD12B, NT5DC1, HAPSTR1, FAM3D, TAPT1, NIPA2, DNAJC19, ECPAS, PPP3CA, TBC1D19, MED8,
AKTIP, GINM1, LRRC40, YIPF4, SHFL, YKT6, CABS1, POMP, NTAQ1, ABRAXAS2, UBE2V2, RBM34, CAMKMT, PARVA, SUMO1, TM7SF2, HLA-DQA1, FBXO2, AGXT, PRXL2B, COXFA4, PROS1, GNA14, CRYGC, AMACR,
SPRING1, SLC25A4, CDKL1, VWC2, ARHGAP36, RNF217, NR1D2, LANCL3, RNF7, WWP1, GUK1, LY6K, CDH19, BRCC3, TMEM65, ACER3, S100A6, FGF9, UFM1, SC5D, NDUFS4, BORCS7, HIGD1A, LOC646050, LNPK,
TMEM132E, NDUFAF5, SCOC, STK24, NDFIP2, GPHN, LINC00475, MYL3, PLAAT2, FKBP9P1, PPIAP26, FBXL21P, TRIM25, PPP1R2, NINJ2, HLA-H, CIBAR1P2, TLL2, FGF12, COPB2, VWC2L, ABCG5, GSTT2, NIPA1, EMB,
STX12, RMDN1, LOC442293, MAPKAPK5-AS1, OAZ3, MMP1, SLC30A9, LRRC2, MMP12, NAE1, TCAF1, IDH1, CYB5R4, PSME3, AOPEP, MTIF3, TCAF2, CABYR, SLC1A4, VAMP4, VDAC2, REG1A, CYCS, CHIC2, COMP,
NEFL, B2M, B3GALNT2, SLC66A3, NOVA1, LIFR, CHRNA6, MMP10, CRYBB2, FAM209B, GOLT1B, MIMS1, RWDD1, SRP54, NDUFB9, PGAM5, GON7, VWA5A, USO1, EGLN3, RASGEF1A, ZAR1, MRPL35, PSMA3, PDZK1,
CD99L2, FBXO17, MSANTD3, ADSS2, GOSR1, HINT3, ICMT, FOCAD, CCDC3, AIFM2, SGPP1, ATP5PB, ASPG, SANBR, CAST, TMEM191C, DRG1, KRT222, LTK, CORO6, DPH3P1, GLIS1, VPS4B, XTBD1, TMC4,
FAM185A, GALNT11, ASPHD1, CAPZA1, PGM1, UBXN8, PEBP4, PHTF1, LOC729317, HLA-DRB1, VDAC1, HTR1F, MZT1, PLAU, HCFC1R1, POPDC3, TAF9, MGST3, TAMALIN, CLOCK, GPRASP1, POGLUT1, CDK5, THOC7, CAMLG,
CD63, QDPR, FAF1, RDH10, NPY2R, B3GNT2, PCDHAC1, CCDC43, SPCS1, YWHAB, RIMKLA, NME2, SLC16A6P1, APOOL, TTL, CXCL13, LINC01549, TOR1AIP1, TFG, KCND2, UBE2N, PLCB3, ABCE1, DTNA, TMEM191A,
KCNJ12, REEP1, PPARGC1B, ATP2B4, HIF1AN, CFAP144P1, UQCC1, CCNC, ZC3H15, ANAPC4, RPP40, TYW2, SPTLC1, LZTS3, MIGA1, ACBD3, IDS, P2RX6P, CCDC92, NACC2, SFXN1, TMEM45B, AQP1, SRI, ARV1,
SLITRK2, SLC16A6, ACOT9, EPB41L3, UGT2A3, PNO1, CCDC91, CDH20, CPOX, OLFM3, PIP4K2A, LOC389705, PTGER3, CMC2, TMEM176A, SUMO1P1, OTULIN, TMEM97, ATP5F1B, YPEL5, LYPD1, ADD3, TRIM51, ATP6V1E1, CASC15,
TUSC1, MVK, RTN4IP1, TDRD1, ANKRD6, COX5B, SLC25A46, SCCPDH, CRMA, NMD3, OSMR, MRGPRX1, SLC27A6, ZNHIT3, PTS, FGF20, MICOS10, DOK1, TMEM176B, VCL, SFTPC, GATA6, CHP1, POC5, STAG3L4,
EIF1AX, PDE11A, ARPC1A, FAIM2, INSC, GNB5, TUBA3C, PINK1, RAB6D, VBP1, ARHGAP29, LOC344382, ABCD2, LACTB, SIPA1L2, SLC10A2, LYRM9, GLYATL1, TIMMDC1, ZMYND11, PSMC1P9, CSN1S1, ARPC5, GRK3, SLC9A7,
SEC24B, TPK1, NBN, CAMTA2, IFIT3, XPNPEP1, ABTB3, ZDHHC14, NFE2L3P2, SQLE, TTC7B, DHCR24, TRIM54, XKR9, PSMC1, TBC1D9B, ARPC5L, ACBD5, SPR, TBX3, HLA-DRB4, DLAT, FAM131C, DDC, NTAN1,
TRMT11, TPTE2P3, RNF175, RCHY1, RALBP1, LINC00545, RFESD, ATP11A, MAP3K5, PRRX2, EML5, CCL24, RMP64, SCN2A, PITPNM1, MDM4, RIGI, GTF3A, GALNT13, SBSN, UBE3C, PRXL2C, MBLAC2, DDAH1, TENT5A,
SLC25A20, CYTL1, FAM209A, SLC6A2, SMIM10, ZDHHC2, FLOT2, SUPT3H, TGFBI, ETFDH, UQCRHL, IL1R2, ANKRD22, TSPAN8, C15orf62, AFAP1L2, AIFM1, USP8, BTNL9, ITSN2, DDX1, THBS4, ANXA7, SV2C, FGF7,
TRABD2B, PURG, DLK1, SPP1, HLA-DPA1, ACOT13, THUMPD3, PMP2, CFAP57, BCAS2, MRPL1, NME7, HYKK, NFE2L3, RETREG1, NRBF2, TSPAN17, SLITRK1, TRNP1, MAGI1, UBR3, PELP1, UQCRC2, SYNDIG1, NCALD,
NDUFA1, GPRASP2, TMEFF1, BABAM1, GYPE, KLK8, PM20D1, RIPPLY2, NT5E, BCAP31, SPIDR, PDP2, CTSB, WASHC2A, CPEB2, NECAP1, DENND10, PAIP1, FNDC10, MRPL32, PLSCR5, UBE2J1, MAP3K2, PSMD2, ATP1B3,
PGAM4, ERLEC1, ENPP5, PSMA8, UBA3, PPIP5K2, SELENOM, S100A3, PCCA, RBM11, ADAM22, DKFZp434L192, ASPH, TES, HSPB2, CATSPERT, FBXO3, FEZ2, LIPT1, DNAJC3-DT, GMDS, ATP5MK, PNLIP, CREBL2, GLDN,
GGH, DSCR10, GOT2, APOH, MTRF1, AASDHPPT, BLMH, NRIP3, SLC5A6, SMOC2, HDDC2, ANKRD42, ZNF497, AKR1C3, FLJ45248, PSMD9, RHCE, DMXL2, PSMF1, ADRA1D, GADD45GIP1, MOCS2, SLC4A10, TUSC3, ETV1,
PLPBP, CD40, RFPL1, RAPGEF4, EIF4E, ELAPOR2, ATP2B1, PMAIP1, CFLAR, CYSTM1, CCDC198, GABRB2, CCL3L1, ANO3, SKAP1, SLIT3, SNHG14, FDPS, FBXL2, SLC60A2, LOC400750, KYNU, PLEKHF1, MARCHF2, ETNK2,
YIPF5, SPTBN4, CREG2, LDHD, HLA-DRB3, DCUN1D1, PHAX, MRPS10, RNF115, DCUN1D4, SLC25A3, NKAP, EVPLL, SNCA, HECW2, TTC39B, PTK2B, HLA-B, ZFAND6, HLA-J, HSD17B11, NDUFA8, TXNRD1, FLJ45513, PPP1R14C,
RARS1, UFD1, STYK1, TPRG1, SPTSSB, SPATS2, GUCA1B, ATP2C1, NCEH1, EGFLAM, SSBP1, GLRB, CDC42, FAM114A2, C4orf33, MRPS9, CLDN16, KCNMA1, CD48, NME2P1, HRK, PSMB4, TLCD4, CEP126, GPR158,
GPN3, GSPT1, DUSP22, CRADD, TPMT, CCDC102B, GCSH, STAR, GOT1, TMEM182, MRPS15, RHPN2, TGFB2, TNFRSF9, ATG14, PEX1, STN1, CHURC1, MARCHF11, SLC12A2, CDH22, CCDC88A, DKK3, STXBP3, HOOK3,
SSB, MGAT4A, UBA5, HRH3, KCNH1, ENTPD3, HSD17B6, TSPAN19, CRTAC1, LTAP1, P2RX5, CALCA, RDX, EMC2, RGPD4-DT, RHBDL2, SELENOI, CIAO1, LCK, DSTNP3, MYRIP, SERHL2, RAB29, RHOC, HBEGF,
LOC154761, AZI2, ABHD5, NUBPL, MPC1, RHEB, HSP90AB1, SSTR1, CNOT7, OTULINL, VSNL1, OR11A1, GAS2, DCTN6, SLC6A11, C6orf62, DGKG, PSMD4, EDNRB, C1S, RIC1, TOMM70, NOL3, TESC, KCNA4,
SMARCA1, SLCO4A1, MAOA, PDZD8, MTFR1L, PTGR1, MKRN1, PXDN, TMEM62, RNF146, MRAP2, ADPGK, SLC26A11, LOC644450, DNER, FSTL3, AIFM3, SLIRP, LRPPRC, SCO1, BMPR2, TTC5, C1orf87, PPP3R1, TMEM192,
POP4, LOC646890, MOV10L1, CPA4, HSPA8, TMED2, ATPSCKMT, GALNT9, LSM10, C14orf119, ARL6IP5, GPR149, SLC50A1, RUNX2, PTPN3, AMDHD1, RAG1, SHC2, COPS7A, NRP2, DNAJC28, DUSP3, P4HA2, HIKESHI, CD302,
BCL2A1, MYLK4, KLK7, CPNE8, MEIS3P1, PIK3CD, CD55, S100A4, IER3IP1, F10, EID2, VPS26C, DGKK, UBE2D3, ABHD16B, UQCRH, ITPRIPL2, STX18, HSPH1, SCP2, KRABD5, BDKRB1, TCTA, MEIOB, GUF1,
PANK1, MIR22HG, FGF2, TRAF3, CPLX1, LMO1, PRSS16, NXPH1, HSFY1, SOHLH2, KIF5A, CH25H, BSPRY, GALNT14, TXNL1, GABRG2, ZMPSTE24, PSMA1, DCTD, SLC26A6, GEMIN2, TMC7, NAP1L3, FGF7P3, CCL3,
HOXB2, DYNC2LI1, CCDC160, PGAM1, ATXN7L3B, CDR2L, PLAAT3, MFAP3L, HSBP1L1, PKD2L1, PRCP, RBMS1, POLR2K, SRA1, LIN54, EPHX4, RASSF4, PRSS2, HTR2C, EDIL3, LDHC, RDH11, ZNF275, JKAMP, ATG16L1,
NFKBIZ, SH2B3, RRAGA, TRIM69, RELCH, RAP1A, C9orf40, CAPN12, DMAC2L, COLGALT2, KCNJ16
